PMC10037107-JEM 20221755 TableS6.docx-0-IL4-p E382Q-STAT6 Targets In Jurkats STAT6
Homo sapiens, Enrichr library Rummagene transcription factors

Study: PMC10037107
Set type: gene sets mined from supplementary tables of open-access papers
Resource: https://rummagene.com/

Genes (72):
STAMBPL1, FAM171A1, SCAI, MAL, PMAIP1, STK17B, TBC1D4, SCN3A, BCL6, PEX5L, SNTB1, RCN1, CSGALNACT2, GCSAM, B3GALNT2, IL4R, PLCL1, CISH, AFF1, CEP85L, ARAP2, GCNT4, RNF125, SMARCA2, SLC12A2,
RASGRP1, GRK5, TGFBR1, CASTOR1, TREML2, TWSG1, CHST2, EPAS1, PAFAH2, ENTPD4, NCOA7, AUTS2, MPPED2, HHIP, PECAM1, BAG2, GAB3, ARHGAP25, BATF, CD69, LINS1, RRBP1, PLPP1, EFR3A, BIRC3,
FLT3LG, SLC4A4, TNFAIP8, CD244, RAB11FIP1, RANBP2, S1PR1, TTC39B, PPM1K, SOCS1, PCDH9, RORA, TNFRSF14, XBP1, ENDOD1, NT5E, EVI2B, EVI2A, TMX3, UGP2, TRIB1, IRAG2
